# papillary renal cell carcinoma

Organism: Rattus norvegicus
Source: Rat Genome Database disease ontology annotations
Evidence codes: ISO sequence orthology

A renal cell carcinoma that is characterized by the development of multiple, bilateral papillary renal tumors.

Genes annotated directly (11):
- Birc3 (baculoviral IAP repeat-containing 3): exacerbates, ISO PMID:31964418
- Birc5 (baculoviral IAP repeat-containing 5): disease progression, ISO PMID:31964418
- Braf (B-Raf proto-oncogene, serine/threonine kinase): ISO from ClinVar PMID:12068308
- Fh (fumarate hydratase): ISO from ClinVar PMID:25790038
- Hras (HRas proto-oncogene, GTPase): ISO from ClinVar PMID:11150980
- Lrrc56 (leucine rich repeat containing 56): ISO from ClinVar PMID:11150980
- Met (MET proto-oncogene, receptor tyrosine kinase): ISO from ClinVar PMID:10327054 | susceptibility, ISO from OMIM
- Mir210 (microRNA 210): ISO PMID:23449350
- Prcc (proline rich mitotic checkpoint control factor): ISO from OMIM
- Vhl (von Hippel-Lindau tumor suppressor): ISO from ClinVar PMID:10567493
- Xiap (X-linked inhibitor of apoptosis): exacerbates, ISO PMID:31964418

Further genes annotated to more specific terms (1):
- Myc (MYC proto-oncogene, bHLH transcription factor)

Identifier: DOID:4465
Synonyms: chromophil carcinoma of kidney; papillary kidney carcinoma; papillary renal cell carcinoma 1; PAPILLARY RENAL CELL CARCINOMA TYPE 1; RCCP1; sporadic papillary renal cell carcinoma
Parent terms: is a papillary carcinoma; is a renal cell carcinoma
Child terms with annotated genes: Sporadic Papillary Renal Cell Carcinoma (1)
